Regulation of thyroid hormone activity
Rattus norvegicus, Reactome, Enrichment Map gene sets

Identifier: R-RNO-350864.1
Note: members projected from human orthologs

Genes (3):
Dio1, Dio2, Dio3
